Gene set: bunina body
Species: Homo sapiens
Database: Harmonizome dataset COMPARTMENTS Text-mining Protein Localization Evidence Scores
Description: Small granular inclusions (about 1-3 microns in diameter) found in the anterior horn cells, and appearing either singly or in a group. Sometimes they are arranged in small beaded chains. Bunina bodies express cystatin C and consist of electron-dense amorphous material that contains tubules or vesicular structures. The amorphous material frequently includes a cytoplasmic island containing neurofilaments and other micro-organelles. (Gene Ontology, GO_0097407)
Set type: cellular component
Association: protein-cellular component associations from automated text-mining of biomedical literature
Measurement: association by text-mining

Genes (25):
CST3, BBS2, TARDBP, SOD2, GLG1, FUS, MNDA, C9orf72, TFG, SQSTM1, OPTN, PMP22, CTSH, HTRA2, MAPT, UNG, CA1, CHGB, CAMP, SCG2, TF, SYP, CTSB, CD68, MAP2
